GW574783B
Homo sapiens, DSigDB

Evidence: kinase inhibitor profiling, GSK panel

Targets (2):
- EGFR (epidermal growth factor receptor): 6.39% of control activity at 1uM; 14.36% of control activity at 1uM; 12.37% of control activity at 1uM
- ERBB4 (erb-b2 receptor tyrosine kinase 4): 11.86% of control activity at 1uM
